# ATHB13 (AT1G69780) (part 4 of 5)

Organism: Arabidopsis thaliana
Source: AGRIS AtRegNet

DAP-seq targets, PMID 27203113, continued:
AT5G46871, NRP1, AT1G19310, AT4G08593, AT1G77640, AT5G05230, ABCA5, ZW2, AT4G39050, AT1G11340, AT5G62900, AT4G05150, AT3G01520, AT4G38060, AT1G34200, AT5G17760, ARGOS, AT1G02290, AT1G35760, SK4, ADF1, PIPK10, CHX23, NHX3, AT4G30460,
AT3G57380, NUDX25, AT2G23520, WNK9, AT2G33280, AT4G14190, AT5G35230, EXPA14, AT4G08875, AT3G47160, TMKL1, AT3G11420, RPF2, ACHT5, HDG8, ARLA1D, UPL4, AHP1, MGDC, MYB122, CIPK5, KCO3, AT5G24230, AT4G33080, AT1G28070,
BAT1, AT5G40030, AT3G18360, LAS1, ACA8, YUC1, AT1G49260, BSM, AT5G66940, BGAL5, AT3G52790, PHO2, AT5G42405, AT3G19390, NAP, AT3G62960, AT5G40510, ENT4, WES1, MLH3, AT1G02460, AT3G21940, AT5G15948, AT3G21481, AT5G37860,
AT1G77780, AT5G46770, MPK1, CLE4, AT1G49200, SYP112, AT2G18090, Nek7, SPY, NIP6;1, GPT1, AGL48, FIE, AT4G14145, AT1G77650, 4CL3, AT1G49050, EXLB1, AT2G03860, TAG1, AT3G03290, AT5G51410, AT1G13470, RP1, AT5G14460,
ETC2, CYP71B20, HIPP20, TIP4;1, AT5G43830, GulLO3, NCED2, TBL7, AT5G56560, AT1G27285, AT4G13590, OZF2, AT3G45570, alpha-ADR, AT4G13710, AT5G59460, AT2G12400, AT1G53625, AT4G24310, AT3G51636, NET1A, AT1G03990, LSH6, SCRL4, AT3G54570,
AT2G11820, AT4G29690, DL1C, CID4, AT5G43410, AT3G02250, AP1, AT1G53080, AT1G44020, AT4G36370, GolS1, AT1G20890, AT1G51200, AT5G55530, AT5G66650, UBC10, AT1G52191, AT1G02480, CYCA2;4, MMZ2, AT2G03970, AT3G32031, AT3G49770, AT2G46050, ATSPO11-1,
PGL4, AT1G29620, AT1G77100, RTFL9, AT2G02520, AT4G18900, AT4G27190, AT5G32690, SLAH3, PnsL4, TUB1, AT5G39090, AT3G58800, AT5G55340, AT3G03870, AAPT2, AT1G78840, EXPA12, AT4G22800, AT1G19710, AT3G58060, AT2G14510, PD1, AT3G62630, GSO1,
LACS1, PPD1, NIG1, NAC082, AT4G24710, KCR2, GRV2, AT1G06030, AG, AT5G34820, ATERDJ2A, TOPP5, AT3G06750, AT4G05490, MYB96, SPX4, ATL4H, RLP45, KCO2, AT3G30714, LRX3, U1.5, STP9, AT3G15350, AT3G26590,
AT3G15140, MAP3KA, AT4G13220, EXPA16, AT2G18900, SAG24, VGDH1, AT1G36406, RAP2.1, TBL39, DOF1, RALFL27, SUVH6, AT5G57126, CYP87A2, AT1G70900, AT1G13720, AT3G45775, AT3G14431, AT1G68240, MIR167c, AXR3, AT1G05340, AT2G36792, AT2G05920,
BGLU1, CYP78A5, AT2G24080, AT5G01542, AT3G13335, WOX2, AT3G42100, AT1G48670, AT3G45577, AT3G11800, ENODL17, AT4G04790, FRO8, AT4G03816, AT4G11180, OFP1, MKS1, AT1G07200, MCT1, ZPR1, AT5G15990, AT5G51310, MP, AT1G13940, AT1G66130,
TDT, AT1G35480, AT2G36815, AtS40-3, MYBL2, AT3G32050, PFA-DSP1, NRPA2, ACI1, AT2G27770, GSTU15, AT5G57567, CASP3, AGL33, AT3G53550, EC1.1, AT3G22770, AT5G43455, AT3G60238, AT2G44380, HSFB4, AT3G60380, AT4G03305, AT4G18000, AT1G22160,
WRKY48, AT3G52440, AT3G10130, AT1G31355, AT2G35220, AT1G07840, AT5G52050, AT3G18250, RIN13, scpl33, RR3, ABCG38, MPK15, CPK9, MAN1, AT3G61290, PUX2, ATCTH, AT1G55770, AT2G14080, AT5G40545, AT2G27940, AT3G26747, AT4G12870, AT1G66850,
AT3G48650, DVL21, AT3G26260, BBX30, AT1G11220, GIK, AT2G11150, AT1G01471, AT2G44920, AT2G42100, AT2G21550, AT1G66790, JR1, VND7, AT2G26600, AT3G09925, AT1G54620, RHS8, AT3G42560, PDF1.5, AT2G17680, AT5G62130, ENODL12, RALFL20, AT1G52696,
TET15, AT3G42700, AT3G24518, AT1G56680, AT1G17350, AT3G42792, AT2G27520, AT4G08580, AT5G07571, GSL09, ENODL14, DAG2, AT2G39870, GLIP1, AT2G29995, AT3G52740, AT4G26910, AT4G16190, AT1G51040, AT1G67060, AT2G19440, AT3G29140, AT3G19530, NPH4, AT1G12990,
AT4G10150, LOG7, FRO2, AT1G62421, AT5G55960, AT1G75210, AT5G37520, CYCB3;1, AT1G69800, AT4G27657, AT1G10190, AT5G18633, ESE3, NHX5, AT1G44030, AT5G40310, AT5G32613, AT5G45210, AT3G58510, AT1G77280, AT1G45120, AT4G20310, AT3G05160, AT5G34838, AT1G09060,
AL5, PSK3, CYP96A5, AT4G02120, AT1G77655, AT5G44980, CSI1, AT3G44955, AT1G09176, AT5G38170, AT5G61290, MIR771, ATG18D, AT3G14380, RALFL22, AT1G63100, AT4G02690, AT1G10530, ML5, HCF208, ACS2, SHOT1, RD21B, CYP90D1, SADHU6-1,
AT1G05430, AT5G28491, UMAMIT10, AT1G20110, AT2G23100, RLP55, AT3G27910, AT1G25400, AT3G03160, TAF14, AT4G08240, AT4G22758, AT3G27968, AT1G28040, AT4G08650, AT3G29792, RALFL10, AT1G35745, AT5G60978, AT2G27870, GAMMA-VPE, AT4G05585, AT4G22592, AT2G20110, ABCG42,
AT5G39560, SUE4, AT4G28940, AT5G56610, TOM3, MEE21, AT4G33150, AT5G26290, AT1G01940, AT2G28510, AT3G08762, AT4G08970, AT3G22968, AT4G11020, SDG40, AT5G22875, AT3G08030, MYB39, AT2G04690, AT3G43146, AT1G54610, ADS1, BLH1, ACBP6, bZIP42,
AT5G35240, AT5G30584, A/N-InvC, RBOH F, AT1G64470, AT1G45243, GSL1, AT4G15070, AT3G49925, AT1G79100, AT4G31340, AT4G08570, AT2G46150, AT1G51230, AT4G16195, MLP31, AT1G48090, AT1G66852, AT5G10950, KDTA, ALDH10A8, ZIP9, AT1G76210, AT1G42210, AT2G16690,
AT5G28970, AT3G47590, NADK1, TAFII59, RIN3, AT1G24062, AGL77, AT2G05642, AT5G52145, SADHU5-1, SPT, AT3G57000, TASIR-ARF, AT2G44581, BPS2, AT3G24060, AT4G22750, AT5G04910, NUDT16, AT2G43150, ABCF4, AT5G28672, AT3G32029, AT2G31010, AT1G63600,
AT5G04970, AT3G27180, PTF1, AT5G44705, AT2G19100, AT5G16700, BGLU35, UGLYAH, AXS1, AT4G20970, SPDS3, MYB101, NdhS, UGT84A3, AT5G48630, WAG2, AT5G33386, NAC086, MEK1, AT1G52820, AT3G60961, AT3G30803, AT5G03060, AT5G59360, AT4G39345,
AT5G17540, AT1G53025, TIM17-3, AT4G01090, CYCP4;1, PUM14, AT3G42478, AT2G39725, EMB1895, ROXY2, NAC027, AT1G07690, AT3G20900, AT2G36030, SESA3, AT1G67420, NUDT3, RMI1, BHLH101, AT5G13548, AT1G30660, AT1G54200, bZIP48, PUB8, ADT1,
LAG1, AT3G07890, AT3G13062, AT1G80450, AT4G09565, AT5G10504, AT3G24040, AT2G40081, AT3G29430, SARD1, AT1G33420, GLU2, AT1G76600, CID7, VIP4, AT5G66820, AT5G28885, AT2G34040, GUS3, AT2G30660, IQD22, VFB1, GATA13, AT2G05820, AT2G26695,
AT4G08630, ATHXK4, AT3G03510, AT5G14850, AT4G12090, AT1G11210, AT3G25720, AT1G14770, CYP715A1, AT5G11580, AT1G14260, AT3G05905, AT2G05786, AT5G38910, CAM9, AT1G71320, AT5G02420, HSF4, VSR3, GAD2, emb1441, AT1G46192, CML11, XPB1, AT3G48400,
PROPEP3, AT5G28240, AT4G00130, CYP71A15, AT4G04547, NIP4;2, AT1G20040, JAZ3, AT1G35995, UGT72E1, AT4G38520, AT1G36732, AT5G16730, SWEET2, AT1G54890, AT1G66890, AT4G37690, AT2G13710, PAN, AT3G60610, AT3G62820, ACBP5, AT2G16050, GSTF10, TON1A,
AT5G14495, AT1G56630, AT5G41992, AT5G07580, AT3G60080, AT2G36053, AGP1, AT5G34828, AT1G43000, AT5G65400, AT5G06050, NAC095, AT2G33620, AT3G59590, AT5G67245, AT5G52160, AT4G01730, AT1G63720, CHX16, AT5G64816, CYP96A13, NIG, GATA14, AT3G60670, AT3G42550,
AT4G18630, AT5G44250, AT3G27090, AT3G49040, AT4G09649, AT2G42040, AT2G17410, GIP2, SKdZeta, WRKY75, SLK2, GEX3, CLE43, AT1G71970, AT1G71900, AT5G06660, AT4G37250, SQE6, AT3G30745, PLDALPHA2, AT3G28280, CYP78A10, AT3G25290, AT1G14430, LURE1.3,
mtLPD1, AT1G31730, AT1G69790, AT1G23074, AT2G07020, AT1G20380, AT2G01560, AT4G24420, SWEET17, AT1G66540, ESP3, PER4, ATI1, TRZ1, ATR2, GTE6, LPAT4, FAB1B, AT5G26320, AT3G49650, AT2G03972, AT5G19025, BLH8, SSI2, OTP43,
AT3G22133, AT3G22600, AT4G17810, AT3G31903, AT5G49250, C4H, AT5G28150, ENODL19, AT5G17460, AT5G54790, AT5G22470, PDIL1-1, OBP2, AT5G44575, AT4G23680, AT5G62760, AT1G50730, AT1G01115, AT1G36690, AT1G35340, AT3G43586, AT5G67050, LP1, AT3G14520, AT1G52000,
TGG1, AT1G47400, AT3G49710, AT1G19830, HOL1, RPS19, AT5G67460, AT3G59070, AT5G53940, AT2G11140, AT1G03106, AT2G22482, AT4G02487, ALDH11A3, PRHA, AT1G66020, AT3G42206, BEL1, LCR26, AT5G23400, AT5G05900, AT1G70960, CNGC3, AT3G16070, AT5G60010,
AT1G35950, RK2, AT2G38330, AT4G13455, AT4G26290, AT5G35732, AT5G17700, TTL4, AT4G21970, PDF1, AT4G20000, AT5G62660, AT4G23590, AT2G26865, AT1G64563, FOLB3, AT2G41415, IDD4, UMAMIT15, AT1G44224, AT3G04500, STP4, AT3G07950, AT5G34852, AT3G54240,
ZIP3, AT4G30990, AT3G43610, AT3G62000, AT4G10220, AT3G15530, AT3G29560, AT1G77580, BAP2, DOF2.4, AT1G29270, AGL49, AT2G36980, AT3G48600, LBD35, AT3G26616, AT2G13116, AT5G53820, MAM1, ABCG32, AT5G02990, AT5G12900, AT1G78850, AT3G43890, AT5G45850,
AT1G44960, ERD6, AT1G52695, EMB3147, GGT2, SUB, AT3G61826, BR6OX2, AT1G23710, AT2G14630, OEP7, NFU1, AT4G05526, SK32, SRF3, AT5G06890, AT1G77730, AT5G24915, SEH1H, MYB94, AT1G61330, AT5G37080, AT5G28892, AT5G36270, VATG3,
AT2G42365, AT3G09160, AT2G02960, AT1G35640, AT1G63105, AT1G51830, AT2G40600, AT1G78640, AGL72, MIRO2, AT3G44330, RTNLB3, PIF3, GLTP1, AT1G64405, LURE1.2, AT5G24690, ECT8, AT5G50120, AT5G26730, CYP705A30, AT3G29570, AT5G03140, SAR2, AT3G28685,
AT1G04800, AT4G03063, AT2G05765, AT4G32342, ARA4, SGS3, AT3G28157, AGL87, FLS2, AT5G14480, BIP1, AT1G61920, SPCH, AT3G48745, AT3G13030, AT4G10450, AT5G43260, KIN11, AT1G69818, PUP1, CAM2, AT1G03740, HB18, AT1G31540, AT5G11070,
AT3G12510, AT5G42560, GAUT12, AGP5, GAUT1, PCAP1, AT3G58000, PAPS3, AT1G78470, AT1G67280, AT5G20670, AT5G24940, AT4G30910, AT2G07190, WSIP2, AT1G70430, TOPP9, AT5G60553, FSD1, AT3G16530, AT1G65830, CSLD6, AT3G42386, AT1G48990, GATA23,
IIL1, AT3G57810, AT2G13850, AT4G17830, AATP1, NPQ6, AGL19, AT4G30380, EXPA11, AT2G13410, AT1G17630, AT2G15000, AT4G34320, AT2G29860, AT3G28540, AT2G10030, AT4G28460, AT5G28180, RVE1, MYB61, AT2G41960, EXPA1, AT5G46195, AT1G09360, NiaP,
AT3G33169, AT4G36268, E12A11, AT5G18850, AT3G03852, AGL26, NIP1;2, AT2G30990, PRK5, AT2G41233, ASD2, TPK2, AT5G45275, AT2G37140, AT5G15780, CYP96A1, AT3G28950, AT1G27540, AT2G11610, AT4G19645, ATBFRUCT1, AT1G28135, SUMO5, LCR14, AT5G07800,
GSTF5, AT5G23250, SMT1, BXL2, AT1G11550, AT1G51320, AT4G36210, bZIP5, AT2G07550, AT4G11540, AT5G56200, RECQSIM, ABIL3, 4CL2, LBD11, MEE62, AT1G79170, AGL6, AT2G33509, NPGR2, AT3G22750, SIRB, MCC1, emb1967, FDM3,
RHL41, AT1G30090, AT4G29650, AT5G42510, ckl10, AT2G44830, TBL13, MTR4, AT3G58430, FOLK, CYP82G1, ddf2, RIC5, NAC060, AT1G64107, AT4G03300, AT2G22890, PGL2, HAT1, AT3G13670, AT5G44568, AT2G19825, AT1G75370, AT3G49820, AT1G67330,
AT3G31430, BGAL7, PKS1, SWN, scpl25, AT5G23870, AT2G03950, STR16, CYP722A1, AT5G55856, AT5G52700, AT4G07790, AT2G16895, KCS6, CDT1A, AT5G15030, ALY1, XRI1, AT5G22560, AT3G24927, AT5G11610, AT3G56050, AT2G14700, AT1G65490, AT5G54830,
SPL8, AT4G00560, IDL5, AT2G04063, PMAT1, AT5G60760, AT2G17880, SIM, FRS8, AT3G01750, AT3G30310, AT1G55400, CRF2, AT4G19150, AT5G10730, AT5G38197, NPGR1, APRR2, AT1G11572, AT5G42280, DELTA-TIP, LBD32, AT2G11370, ABCC4, AT1G58110,
AT2G27160, AGP27, AGL101, AT4G29905, VTE5, AT3G31930, CID11, AT2G14280, KT2/3, MAKR1, AT5G07410, AT4G27290, AT3G17190, GRP17, AT1G14330, AT3G17800, AT1G19460, AT2G16630, AT1G63920, TRM20, AT1G30940, AT4G13010, TRM33, NDA1, AT1G51980,
CRK40, AT2G14110, AT1G36940, AT3G19340, AT1G27660, AT4G18440, AT5G51845, AT2G32970, AT3G13600, ATK4, AT5G11310, AT4G08190, AT4G15750, AT3G53080, AT5G58280, AT3G43573, AT2G36700, AT2G43871, ABCB6, AT4G04320, ECR1, TOM22-V, AT1G74940, IQD1, APO3,
AT2G34585, AT3G43280, PP2A, AT1G29870, AT5G43680, AT1G13490, AT4G04953, AT5G10235, bZIP, AT5G64343, AT3G42245, NSP1, CYP71A24, LINC2, EDA24, AT3G60540, MYB69, UGT84A1, AT3G57157, AT5G28760, PSD3, AT4G39760, INV-E, ATTPS6, MDO1,
AT5G02220, TCP20, AT3G42798, KCS1, STOP1, GP ALPHA 1, COL4, AT3G52730, TAF5, sks12, AT2G45720, RHA1B, APL2, AT4G25410, PIP2B, AT2G04800, AT3G13510, AT1G36485, AT1G54500, AT3G17920, AT1G75600, AGL96, AT4G32760, AT1G18850, GH9B17,
AT5G27603, AGL66, CHX17, DRT112, MAP1C, CXIP2, GRP-3, AT3G46950, STS, AT4G05270, AT2G18420, AT4G32510, AT5G40316, THAS1, AT5G44565, WRKY3, BASL, NRPB8B, AT3G16800, AT2G30940, AT1G37037, AT3G56770, AT4G38660, AT3G51720, AT1G27220,
AT4G32370, AT5G19050, AT4G36970, AT4G11040, AT1G51030, AT1G05310, AT1G35990, AT4G26920, AT1G05615, AT5G66817, NOV, CHB3, ACA11, OHP, NRPD1A, AT3G59845, AT2G42340, RBL13, AT4G29630, AT3G48230, SP1L4, GAI, AT5G53590, AT2G26100, AT2G06760,
WRKY17, AT4G13550, WRKY13, KIS, VPS24.1, AT1G68220, ALN, AT4G19530, AT1G76350, AT1G62090, AT2G16750, AT4G36090, NAKR2, AT2G37200, AT4G08949, AT4G10465, AT1G24530, LOX1, LSH4, ACA10, SCPL13, AT1G20940, AT4G06646, 5PTASE13, AT4G04120,
AT3G45190, AT5G53110, AT3G20490, BGAL16, AT3G50780, AT5G57770, CDKD1;1, AT3G24465, AT1G17744, EXT11, AT1G65810, AT2G34110, IBH1, AT1G47946, SULTR2;1, AT1G35537, AT5G41180, AGD4, AT2G27780, ENODL20, SCL33, MPK16, AT1G77200, CLH1, AT4G22620,
AT3G42727, AT3G50800, AT2G25185, AT5G05070, AAP4, SFGH, NAC3, AT5G35945, SDH8, NBR1, UGT89B1, AT1G50100, AT1G01240, SGR5, AT3G29210, AT5G04860, SFP1, LSU1, AT4G01330, AT4G22940, AT4G27480, BAS1, AT3G20610, AT4G20840, AT2G33830,
AT5G65650, DSEL, AT3G30867, AT5G35950, AT3G45440, AT2G38905, MNP, AT1G64583, AT2G07240, HCF101, AT1G27040, LCR, ARF16, AT1G32580, AT1G56710, AT5G12323, JRG21, AT1G06480, NAC075, MBP1, CYCD5;1, IAA9, SWEET9, AT4G02160, BPA1,
YLMG1-1, AT1G55260, AT1G08032, RSH1, AT1G33570, SERK2, TCL2, HOT5, AT1G61350, AT2G31981, AT3G29036, AT3G55252, AT2G27950, AT1G76590, AT4G07915, ABC4, AT1G73490, HMGA, EIN4, MSH5, AT4G25620, AT1G66880, AT1G02060, AT1G34300, AT2G10965,
SPPL2, AT3G14220, AT1G65560, AT5G15270, AT2G21520, AT1G54575, AT5G37732, REP, AT3G43980, AT2G46670, AT2G43670, AT5G64320, AT5G35995, AT1G63230, VIK, AT5G19480, VCL1, AT5G18940, AT4G02325, AT3G44245, AT2G07740, BES1, AT1G30390, J3, PLDGAMMA3,
ASP3, TMO6, LBD25, AT1G30190, KING1, PTR3, AT1G32710, ORP2B, AT1G50630, CVL1, ANT, AT5G44400, NSL1, AT3G43832, AT5G42200, AT3G42557, AT2G43160, AT5G34880, ML2, GLR2.7, GIS, AT1G42396, AT1G04900, FMO GS-OX3, AT3G52260,
AT5G28622, VRN5, AT2G02795, AT3G26486, LUP5, LHCA2, PP2-A4, AT2G07600, STRS1, ERF1-1, AT2G21725, AT3G58240, NPQ7, RR1, AT1G53610, AT4G13400, AT4G19440, AT1G28304, AT4G12930, NAXT1, AT3G20460, AT3G50130, AT2G41820, AT1G52330, AT3G01410,
AT1G13310, AT2G18560, GRF1, AT1G02210, ADT2, 3BETAHSD/D2, AT4G21950, AT5G54350, AT4G22770, AT1G78265, AT5G27220, PEX4, AT4G19380, ATBETAFRUCT4, VIT1, SUC7, LZF1, AT3G57540, AT3G44175, PMH2, MOS1, AT3G16370, AT1G68070, AT1G77880, LBD37,
AT1G32160, AT5G27771, NOGC1, AT2G10921, HXK1, AT1G11710, RBL15, AT2G38000, AT5G16350, AT2G30530, AT4G13490, AT3G22870, PnsB2, AT1G47625, KAT3, AT1G36880, AT5G35495, AT4G34670, AT3G47980, AT5G64430, AT4G35320, AT5G50805, CSLD3, AT4G35070, AT3G55735,
AT2G46930, AT5G39540, AT4G16330, AT5G19110, CIPK18, CYP718, MIR406, AT3G12915, AT3G59650, AT1G52780, AT4G10390, CYP71B27, AT3G39935, AT3G18460, AT5G67620, MAD1, AT1G60610, AT4G02940, AT5G28820, ACT4, GLP9, NAC074, AT3G42316, AT1G26710, AT5G61040,
AT5G41380, GSTU9, AT2G25120, AT5G12236, AT2G41670, AT4G05586, AT4G36230, BUD2, BGLU40, AT4G37180, pBRP2, CKI1, PUX3, JAZ8, ORG4, AT4G28085, ICK5, AT5G45690, AT1G31670, AT1G80170, AT1G77525, AT5G05890, AT1G67035, GORK, AT4G22810,
AT4G24565, AT3G05640, AT3G17480, AT2G03690, AT4G35170, PLDALPHA3, AT5G52650, AT1G08315, AT5G23280, AT5G04780, AT2G36570, VSR7, MES15, ILL3, GPT2, AT5G27895, DMT2, AFB2, AT3G40640, AT1G41855, AT5G32800, AT5G14350, AT3G21920, AT3G61389, AT1G35110,
AT4G18690, AT2G40390, AT3G57800, AT3G27970, AT2G11440, AT3G44160, AT5G49780, AT1G75891, MYB108, SAP7, MIR390a, COR413-PM2, AT2G21380, AT1G21000, NAC025, AT1G23052, AT1G78060, AT2G23950, AT4G13040, AT3G26720, AT3G24200, AT3G26922, AT5G38980, AT3G28955, AT3G62180,
AT4G24050, AT3G32043, AT5G56040, AT3G28918, AT1G42705, AT3G24790, AT1G69030, CALS1, AT2G27700, AT5G38000, AT1G26795, AT4G04296, AT4G14272, AT1G48100, AT5G26270, AT4G09090, AT1G72100, AT1G35590, PIN8, AT3G07320, HIPP22, AT2G11850, FBS1, AT3G57790, EXP26,
AT5G37930, ZIP12, AT2G14843, AT3G26539, AT3G47400, AT1G62500, AT3G28925, AT3G61500, AT3G20800, PUB19, AT4G31930, AT4G14165, AT5G50175, LLG3, RKP, GH9B7, AT4G06521, LCR29, DAZ2, AT2G45610, AT2G16380, AT3G03550, AT1G18010, AT4G18422, MAPKKK15,
AT5G61240, AT1G71700, BSK6, RFC3, AT1G65240, AT2G06166, AT2G16230, AT1G78230, ABCG22, AT1G19835, PAL2, AT1G17620, AT1G11655, HB-12, UBC4, TET4, AT5G34869, AT1G30795, PDE337, AT5G10310, AT1G75150, MIR169c, AT1G32120, AT3G27980, LTPG1,
ATML1, SBT5.4, SDG25, AT2G05590, AT5G38090, AT1G17400, AT4G11950, AT3G13275, AT4G35510, AT5G50220, DECOY, AT2G10940, AT1G45000, AT1G12020, AT4G18540, AT5G53600, AT1G44707, AT4G34690, RBP31, FAO3, KUF1, AT5G67170, AT1G72890, PAP5, AT2G04770,
AT5G49448, UMAMIT35, AT3G24530, AT3G30685, RHA1A, AT3G43205, AT3G22937, TBL45, SBT3.3, AVA-P2, AT1G35350, WRKY35, AT4G29281, AT1G55690, BGLU36, AT3G27027, ZF14, AT2G39980, AT3G13227, AT1G43570, AT1G53350, PFA-DSP4, AT1G60680, AT1G01080, AT4G36600,
AT1G14820, AT3G03610, AT3G43623, ARR11, KICP-02, SSL3, AT4G02490, HRS1, AT1G15530, AGL99, SEH, AT1G49360, VIM4, AT1G22610, AT3G43080, HVA22E, AT4G03824, ENP, PKT4, AT3G20280, DEG15, MHK, AT1G66045, AT1G20405, AUD1,
AT3G44590, AT5G52065, AT2G11005, AT5G28253, AT1G20640, AT2G34123, AT4G14720, AT2G10490, AT1G72175, AT4G12770, AT5G19090, AT3G46206, AT5G24430, AT2G42490, CAX3, JOSL, AT5G39865, AT5G09880, AT1G65780, AT3G44326, AT1G26762, AT5G43695, AT2G47150, AT5G39630, CHX10,
DEG9, GDH3, ALDH3H1, AT2G35760, AT2G39950, AT4G15990, AT2G41910, AT2G03565, CYCP3;2, AT5G67220, AT4G01460, CKB4, ERF38, BSK5, AT1G70780, AT1G53690, EMB3135, AT3G61790, AT5G15180, AT4G29680, LCR17, GA2OX6, AT3G01860, AT5G19590, AT3G25840,
AGL46, AT4G01455, GRF2, AT1G14600, AT1G09932, At17.1, OBP1, ATXR2, NAC016, AT3G27800, AT5G52150, AT2G39518, TBL14, AT5G25102, AIB, AT2G29452, AT2G17500, AT5G06210, GATA3, AT2G01050, HWI1, AT1G54980, CSLB02, AT1G41920, AT3G22800,
AT1G29000, QWRF8, AT3G22430, AT4G15970, AT4G16450, HCA2, TRM17, BGLU27, SWEET3, RBP1, LSH7, AT2G06541, AT1G24733, AT3G20655, FMO GS-OX4, AT2G25920, AT1G24440, THX, AT5G19640, LBD27, AT1G20250, TDR1, AT2G31370, LOG2, CCB4,
AT2G44220, PFA-DSP3, AT5G52420, AT3G46910, AT4G29270, AT4G37553, SHL1, AT1G28190, AT5G10278, AT1G33250, AT2G31862, NF-YA1, AT1G47430, AT5G35348, AT5G46140, DIS2, AT2G39650, AT2G32280, MOM, AT4G07430, AT3G52210, NFU3, AT5G66430, AT3G42970, CIPK20,
U2B'', AT1G73580, ALDH3F1, PEN3, AT3G03828, AT2G11626, AT5G28670, AT2G06390, ARG1, AT5G07820, AT1G50603, AT1G32250, AT3G15810, AT3G61480, AT3G01300, AT5G38030, MAX2, MYB28, AT4G03876, PSY1R, KCS21, AT2G16240, MYB57, AT2G07635, SCRL11,
CM3, AT3G48770, AT4G08022, XTH2, RSH2, NAC047, AT5G34871, AT4G03710, AT4G07965, CYP81F4, AT1G05370, AT1G34110, AT3G46340, LCR39, AT1G18460, AT4G08655, RPS5B, PPa3, AT2G15770, SHR, AT1G69980, AT5G06270, AT5G19420, AT2G18010, ATPC1,
AT5G16090, GRH1, AT5G55780, AT1G20015, DRP3A, AT5G58530, PYL6, AT2G15600, AT5G24790, AT3G11780, AT3G02890, FAH1, AT3G50160, DABB1, AT1G73560, AT1G28740, PIP1C, AT1G21480, CESA1, AT3G28330, AT2G26160, PSK5, AT4G12690, WOX5, AT2G19460,
AT3G19100, AT1G70720, MIR396a, ICDH, AT3G01185, AT1G42570, FMO1, ASP5, AT2G32470, RHS12, AT5G25280, EDD1, AT1G69360, AT1G52430, AT3G11740, AT4G14300, AT4G12820, MEE15, AT4G18660, NTT, AT5G42140, Fes1B, AT1G54860, RID2, NANA,
ST4A, AT1G67328, ATXR6, MKK7, AT2G02440, AT4G09670, AT1G49290, AT1G61890, AT3G18470, E1 ALPHA, DD18, PUP19, PPDK, ENT6, AT1G33700, AT5G53775, TET5, AT5G17720, AT5G59613, AT4G16745, SRS7, AT3G26561, NAC076, AT4G29620, AAE15,
AAE12, AT3G11960, AIRP1, AT5G17795, AT2G45161, AT1G25230, AT4G02250, QUL1, AT3G42251, AT4G16560, AGL92, AT1G31440, RGF8, AT5G48220, AT5G17850, AT1G04040, AT2G07090, AT3G54100, AOP2, AT1G47450, ACS7, AT2G40460, AT5G02480, AT1G52470, AARE,
AT5G10560, ATH1, AT1G14345, AT3G63240, AT1G67580, AT4G16200, AT2G44770, AT3G29797, AT4G19920, MEE38, AT5G43405, AT2G31050, AT4G13990, AT4G29120, MYB48, AT4G09810, AT5G44590, AT1G72600, OBP4, AT3G05860, EFS, AT2G10557, AT5G46230, AT4G35880, XBAT32,
MSRB5, AT5G44550, AT1G07930, AT2G27460, AT2G16881, AT1G56460, ABCG1, AT5G06380, AT4G23880, AT2G39390, AT3G18700, AT5G04460, AT4G10865, AT5G37980, SUC1, AT3G03341, NIT2, AT3G43850, TET14, AT3G10195, AT4G21705, PAO4, AT2G44200, AT3G21910, ARV2,
AT2G13274, AT5G33350, AT4G39720, AT3G61960, AT3G02790, CASP4, PLT2, AT4G09880, GTR2, AT2G02670, AT1G64920, PXMT1, AT3G29034, AT5G25415, WRKY45, ZFP1, AT1G18740, AT3G50755, AT3G24680, LCR58, TCP15, ACS10, AT2G31930, IAA28, ALD1,
AT1G19960, SERAT2;1, AT2G19060, AT1G63310, AT4G28430, AT1G47465, AT2G05518, AT4G23960, AT4G17505, MES9, TRY, AT3G15770, SIB1, DI21, AT1G21440, AT4G31320, AT5G44350, RGL1, AT1G68360, AT4G27300, AT1G80610, AT5G47090, AT4G23730, AT1G13680, AT1G16860,
AT1G36920, DAYSLEEPER, AT5G50460, AT4G03810, AT3G26910, AT5G65207, AT4G04925, CSLC12, AT3G21770, AT5G28664, AT1G36510, AT1G08890, AT5G46960, AT3G22980, MOR1, AT2G18540, STP6, CYCA1;1, AT5G46013, AT2G14770, AT5G26790, AT2G11980, TCH2, HEC3, AT2G32640,
DAR3, AT3G19030, AT3G19540, ANK, emb1796, AT3G42980, ARR3, AT5G15670, AT3G07270, EXO70D1, ANNAT1, AT5G18015, AT5G28823, AT1G12938, UGT71C5, RKF1, CESA6, AT2G46995, HAT22, AT4G12450, UMAMIT31, AT5G28996, GB2, PUB12, AT2G19260,
AT4G07664, AT4G07330, AT1G50954, AT1G30930, AT1G24485, AT1G12064, TCL1, AT5G02330, AT1G02080, ASP2, CEL3, HB-8, PRMT6, AT3G29630, AT2G40070, AT4G16220, AT2G39860, AT5G42370, AT2G25190, AT1G03700, AT1G72240, FAB1C, UNE5, AT3G55677, PFD5,
AT3G45755, AT2G06830, AT1G36445, AT5G01300, AT4G07940, AT4G31130, AT4G06635, AT1G50340, SHP1, AT5G01250, AT2G04050, PR-1-LIKE, AT3G26100, RTFL6, GLP10, AT5G06470, AT1G33940, AT1G36190, CYP96A10, AT1G64010, AT3G16850, AT5G53815, AT4G24290, AT2G06822, UMAMIT45,
AT1G23720, ARP2, AT2G11200, AT2G15345, BZIP34, AIG2L, AT5G05300, AT5G66050, AT3G15480, EDA18, AT2G28140, AT5G36160, MIR395c, AT4G16610, CKX7, AT4G37620, AT4G13450, AT1G21920, AT1G50660, LCR33, HR3, PHT4;3, AT3G42900, AT3G25715, AT5G28400,
AT3G17850, AT3G42714, MYB31, AT4G08995, AT3G27425, AT4G02830, AT5G15802, GATA11, AT2G16810, AT3G03855, AT1G50140, AT5G49320, AT3G17740, AT5G24600, AT5G51340, DTA2, AT3G19680, AT1G29250, AT5G67390, PUB9, HWS, AT5G38210, FLS5, CYP81H1, AT3G01015,
HCC2, AT3G02120, AT3G30170, AT5G35735, AT5G64110, XIB, BCAT4, AT3G14240, AT1G09160, TBL15, AT1G66460, SUR1, AT1G78070, AT1G10350, NAS1, SNOR95, AT1G73350, AT5G18550, ACA5, IRX3, TRM10, AT2G24620, MYB11, AT3G21330, RLM3,
AT1G21330, AT4G34600, AT5G27845, RSL4, AT2G24140, AT5G60190, NLM1, AT1G55760, AT2G06020, SCRL14, AT5G07030, EXO70E1, bZIP2, AT5G40590, Hsp89.1, AT1G43680, UGT71D1, AT2G14760, AT3G44718, GMI1, AT2G39530, FAH2, AT5G52690, AT3G03150, ACR1,
KUP6, FAP2, AT2G17740, PHV, XGD1, AT3G13610, AT1G05805, AT2G36835, BGLU46, PAF1, AT3G13820, AT2G21720, AT3G59110, AT2G11450, AT5G66815, AT1G72460, HGL1, OPT8, AT4G20180, AT1G20520, AT4G09160, AT2G41270, DA1, AT2G40760, RHA3B,
AT1G50280, AT3G46470, FH6, CBL9, ETT, AT1G61050, AT1G54880, LRL1, ATPP2-B3, AT4G07780, emb1379, AT4G21930, IQD13, AT1G27530, GulLO7, AT1G10380, AT5G28673, EMB506, AT2G07720, AT5G34849, AT2G16450, GA20OX3, AT3G60320, LAX2, AT3G15040,
AT5G46010, AT3G24250, AGP2, AT5G65590, AT1G05061, AT4G12370, AT5G10570, AT2G16405, BIR1, HMA3, AT2G20625, AT4G15700, AT2G16710, AT1G29830, AT4G29950, AT5G35775, AT4G39195, TH7, AT1G61260, CIB1, SKS2, AT3G59870, AT3G50140, AT1G66930, AT3G44000,
AT3G45800, GGPS3, AT3G50910, PGDH, MPK10, ABIL1, AT1G23724, AT3G47800, AT1G05577, HIK, AT1G26799, AT1G10820, AT3G19370, AT5G13760, AT4G18975, AT4G19160, VIP1, AT5G48710, AT5G49800, AT3G60990, AT4G01530, AT4G36580, AT5G18130, AT3G50490, PARP1,
RR12, CYP71B33, SK14, AT1G51910, WRKY57, Y14, AT3G29798, AT3G42791, AT2G38920, AT3G22436, PROPEP1, AT5G20700, AT2G29160, AT1G51480, AT3G16210, AT5G63130, AT3G47670, CYCA2;3, ABR1, AT1G35181, AT3G14830, MIR426, AT5G01210, AT1G29650, GLP5,
LAC11, AT3G43270, AT1G63750, AT5G47160, AT3G03456, MYB63, SPR1, AT1G73210, AT1G61270, AT5G53588, YAB5, CYP79A4P, RBL3, ABCB16, AT4G17850, ACA4, AT5G50760, AT3G14480, ALE1, AT1G67800, MYB46, AT5G15140, WRKY22, UFO, AT1G32049,
AT3G29110, AT5G10770, AtNug2, AT4G02100, AT4G03040, POB1, AT4G27850, CIPK22, MYB36, SIB2, AT3G31365, AT1G76720, AT5G56260, AT5G61570, AR781, DND1, CYP96A8, AT2G17110, AT5G08230, AT3G61870, Iqd4, AT4G30010, NAC061, AT3G29070, AT2G29790,
AT4G32800, AT1G53970, AT5G42210, AT4G08039, PLA-I{beta]2, BZIP27, AT3G27050, CYP79C2, AT1G33790, AT4G10080, OASC, SP1L5, AT3G10880, MIR164b, ARFB1A, NF-YC5, AT5G24760, AT4G02300, AT1G20740, AT5G28926, FAF4, CDC20.2, RGP1, SGP2, AT5G50040,
HB5, AT1G76878, MIR167a, EMB975, GATA27, CW14, AT5G60750, AT1G76670, ILL6, AT4G10470, SDP1, AT5G35470, PAP9, AT1G56150, DGAT3, AT5G33436, TBL36, AT3G46080, AT1G06070, AT1G63950, AT5G35356, AT5G38037, AT3G17110, MYB40, TPL,
AT5G26840, OSM34, SVP, MIR172c, AT4G14135, PUB18, SCO3, AT3G02910, AT3G30250, XTH4, AT4G28690, AT4G38690, PAPP2C, ROC3, AT1G61610, HRD, AT5G52500, DRT100, CPK21, AT3G44870, AT5G59100, AT4G11800, MIR160b, AT1G57840, AT4G13620,
AT4G16670, AT2G21210, AT5G64550, AT4G16830, AT5G25270, AT4G00467, LSU4, AT3G60910, AT3G29060, GLIP2, AT4G11410, AT5G36980, AT2G38255, AT5G46130, AT4G03820, AT1G23770, BRXL4, AT5G45650, AT4G01505, AT4G29640, AT2G26120, AT5G45350, AT3G30150, AT5G35370, AT1G32763,
AT4G39270, AT5G46030, CYP96A14P, AT1G52565, AT1G20657, ZW9, AT3G43960, AT1G67480, OMT1, AT4G15590, AT4G04150, ARPC1A, AT5G47150, SSR16, AT1G34560, AT3G59430, AT5G28550, HMGB1, CER3, CYP71B38, MYB117, AT4G39404, AT1G58390, AT2G30120, MYB95,
MIR165a, HB25, AGP21, MLS, ERF12, AT1G13390, AT5G45360, SPL1, AT5G62150, COR27, AT1G52680, VAMP725, AT5G59760, AT1G33850, TUB5, CNGC7, LTI78, AT3G03440, AT4G14000, AT3G23190, AT4G37020, NRPB6A, AT1G43997, CIPK1, AT3G45285,
AT1G18340, AT3G52565, DEG2, AT1G55550, AT5G09820, AT2G31990, AT5G38500, AT3G48030, AT4G11910, AT3G60090, AT3G23960, AT3G29040, GYRB3, APS4, AT1G07580, JKD, FBH2, CIPK12, HOL2, AT1G78990, AT4G16240, PHT1;6, AT3G59680, AT4G07470, AT5G56368,
AT5G54020, SNRK2.7, AT2G33796, AT1G32385, AT1G63480, AT5G19890, AT1G44641, AT1G56050, AT4G10780, AT1G10340, NAC088, TFIIS, PUP14, AT5G15175, AT4G18280, AT5G08630, AT2G13115, AT3G05741, VIN3, ATERDJ3A, AT2G19582, EDS16, HMT-1, LUP1, AT1G56690,
AT5G51670, AT2G32430, AT4G09170, AT5G24155, AT3G62280, EXPB3, AT4G11175, AT1G48700, MDAR1, AT2G01480, AT4G10160, AT3G21530, AT1G62510, CYCP1;1, EOL1, AT1G32950, AT3G43050, AT2G07590, AT3G07200, AT3G17830, DES1, UGE5, DPA, AT3G32305, CYP72A9,
Sadhu4-2, IBR5, BXL1, AT3G01250, AT2G19796, SADHU1-2, AT4G33380, DAW1, GPP1, ORP1D, PE11, LPR2, PEP, UGT84B1, AT5G05050, AT4G23540, AT3G28510, AT2G26340, AT1G42520, AGT, PAP1, AT4G15620, AT3G10470, AT4G01150, AT2G05220
